Transcription factor: ZNF883 (zinc finger protein 883)
Species: Homo sapiens
Database: ChEA3 tissue library, colon
Content: genes co-expressed with the factor in samples of this tissue

Co-expressed genes (300):
RPSAP41, DEFB109B, CTXN2, RP11-266K4.1, RP11-403I13.4, DEFB109D, RP11-84A14.6, DEFB131A, PPP1R2P1, RP3-511B24.5, RP11-382B18.5, GIMD1, RP11-885B4.2, RP11-481L19.3, CTD-2207L17.1, RP11-157L3.6, RP11-303G3.6, RP11-262H14.11, GPR79P, RP11-481L19.2, HMGN2P38, ENPP7P3, RP11-369J21.13, RP13-210D15.4, MOXD2P,
HMGN2P35, AP005242.1, CTC-295J13.3, IFITM4P, HMGN2P47, SPDYE18, CLDN34, PDZK1P1, ENPP7P7, AC004381.8, AC016582.2, ERLEC1P1, RP3-465N24.5, XX-FW81066F1.2, CTD-2313N18.7, RP11-15B24.3, AC131097.4, RP11-403I13.9, OR5BK1P, RP13-210D15.9, RP1-172N19.1, OR52H2P, TRGV1, DASS-23B5.1, ANTXRLP1,
SPINK7, AC130709.1, NBPF5P, PARP4P3, PFN1P3, GLUD1P6, RP11-1221G12.2, DEFB109A, RFPL1, ZNF839P1, MGAM2, ENPP7P4, RP11-204M4.2, RP11-23J9.7, AC144568.4, AC090958.5, RP11-690I21.3, HSFY2, RP11-141C7.5, AC025263.3, BP-2171C21.2, PGBD4P3, OR8T1P, FAM25G, ENPP7P2,
AC007228.8, PFN1P6, OR2A1, MRPL35P3, RP4-614O4.11, SERTM2, RP11-404P21.9, PRSS51, RPL13P6, CYP4A26P, OR5AH1P, C5orf67, FAM25BP, SULT1A3, GRIFIN, NUP210P3, RP11-553K23.2, RP11-119D9.4, AC007283.4, RP11-214K3.25, CEACAM20, HMGB1P35, ACOT6, BMS1P7, AP002884.2,
RP11-74M13.5, RP11-508N22.9, AC009120.3, HCG22, PFN1P4, PTP4A1P6, AC213203.1, RP11-100G15.12, RP11-433C9.3, MED28P7, ST3GAL1P1, AC005779.2, RBMY2EP, KIF28P, FAM25A, RP11-50E11.2, RP11-727A23.8, ENPP7P1, STRIP1, RP11-402G3.5, ULK4P2, TTC36, RP11-343C2.9, ABCB1, RP11-343C2.7,
OR52V1P, AC010642.2, RP11-12A20.11, CTC-250P20.2, FAM238A, UOX, CPLX3, RP5-937E21.8, MRPS6P2, GOLGA8M, ZNF705A, KCNK4, AC114737.3, RP11-403P17.5, RP11-474N8.9, RP11-586K12.13, CCDC179, TDH, CTD-2547E10.6, PPP1R2P2, RP11-23J9.6, SMURF2P1, TMED11P, PZP2P, RAB40AL,
AC055876.1, BMS1P3, CR848007.2, RP11-64D22.5, CSPG4P13, GABARAPL3, AC018804.6, HMGN2P27, TRIM26BP, KRT73, CEP164P1, SLC6A21P, BMS1P2, RPS21P4, CD99P1, RP11-98L12.2, GJA9, VPS11, PFN1P10, ETDB, RP11-440I14.4, RP4-777O23.3, RP11-100G15.10, UBE2Q2P11, NKX2-2,
NIPA2P1, AC010547.9, PFN1P8, AC073135.8, CICP6, PTCHD3P1, CTC-459F4.6, GS1-124K5.8, SIGLEC22P, CLEC20A, SCAMP1, YTHDF3, RP11-113C12.4, RP11-741G21.1, UBE2L2, ZFP92, RP11-192I24.1, CH17-478G19.2, RP11-402G3.3, RP11-248C1.3, BMS1P4, RP11-206L10.8, CDRT15, KRT89P, RAB28P5,
ADAM20P1, CCDC192, RP13-33H18.1, RP11-1223D19.1, KRTAP5-2, RP11-106M3.2, ANKRD18CP, GLUD1P2, RP11-330M2.4, AC092835.2, SNX18P26, RP11-58C22.1, RP11-392E22.5, NUPR2, RP11-495P10.10, OR14A2, AC023908.1, OR7E13P, RP11-505K9.4, RP11-340E6.1, SPTLC1P1, RP11-69H7.2, PGA5, CCL27, OR6E1P,
HNRNPA1P62, CSPG4P5, RP11-55J15.2, RP11-894J14.5, MT1CP, AC007875.2, ZCCHC18, ALX3, CALR4P, RP5-875O13.6, ACR, TRIM17, RP11-6B6.3, RP11-123K3.4, ATE1OSP, RBMY2TP, RP11-551L14.8, NUS1P2, PLGLA, TEX21P, RP11-141C7.2, FAM187B2P, RPL7P42, RPL23AP34, FAM90A2P,
IMPA1P1, ZNF550, TRAJ53, RP4-533D7.3, SLC25A24P1, AC073464.7, SEC16B, GPR61, RP11-295P9.13, RP1-302G2.5, RP11-231C14.6, RP11-572F4.1, LILRP2, SMIM10L2B, HCG27, U82670.9, UHRF2P1, VENTXP6, RNF126P1, AC007272.3, ALG1L2, AF011889.5, MIPEPP3, RP11-697N18.3, RP11-353N4.5,
LGALS9DP, AC000095.12, LINC00674, RP11-12A20.13, ZNF512, BP-2189O9.2, TEX12, ANOS2P, NPPA, TPBGL, NKX6-2, FBP2, CSNK1A1P1, RP11-182J1.14, RP11-645C24.4, FAM86HP, RP11-96C23.11, CTD-2285G11.1, COX7BP2, AL078584.1, RP11-1396O13.1, CLVS2, RP11-755J8.1, OR2C3, RP11-453E17.3
